Rett syndrome
Mus musculus, miEAA, MNDR precursor

microRNAs (257):
mmu-let-7a-1, mmu-let-7b, mmu-let-7c-1, mmu-let-7c-2, mmu-let-7d, mmu-let-7e, mmu-let-7f-1, mmu-let-7f-2, mmu-let-7g, mmu-let-7i, mmu-mir-100, mmu-mir-101a, mmu-mir-101b, mmu-mir-106a, mmu-mir-106b, mmu-mir-107, mmu-mir-10a, mmu-mir-10b, mmu-mir-1188, mmu-mir-1198, mmu-mir-122, mmu-mir-1247, mmu-mir-1249, mmu-mir-125a, mmu-mir-125b-2,
mmu-mir-1264, mmu-mir-127, mmu-mir-128-2, mmu-mir-129-1, mmu-mir-129-2, mmu-mir-130a, mmu-mir-130b, mmu-mir-132, mmu-mir-133b, mmu-mir-134, mmu-mir-135a-1, mmu-mir-135a-2, mmu-mir-135b, mmu-mir-136, mmu-mir-137, mmu-mir-138-2, mmu-mir-139, mmu-mir-140, mmu-mir-143, mmu-mir-144, mmu-mir-146a, mmu-mir-146b, mmu-mir-148a, mmu-mir-148b, mmu-mir-149,
mmu-mir-150, mmu-mir-151, mmu-mir-152, mmu-mir-153, mmu-mir-154, mmu-mir-155, mmu-mir-15a, mmu-mir-15b, mmu-mir-16-1, mmu-mir-17, mmu-mir-181a-1, mmu-mir-181a-2, mmu-mir-181b-1, mmu-mir-181c, mmu-mir-181d, mmu-mir-182, mmu-mir-183, mmu-mir-1839, mmu-mir-184, mmu-mir-1843b, mmu-mir-185, mmu-mir-186, mmu-mir-187, mmu-mir-188, mmu-mir-18a,
mmu-mir-18b, mmu-mir-191, mmu-mir-192, mmu-mir-1929, mmu-mir-193b, mmu-mir-1943, mmu-mir-196a-1, mmu-mir-196b, mmu-mir-1981, mmu-mir-199b, mmu-mir-19a, mmu-mir-19b-2, mmu-mir-203, mmu-mir-204, mmu-mir-206, mmu-mir-20a, mmu-mir-20b, mmu-mir-210, mmu-mir-211, mmu-mir-212, mmu-mir-214, mmu-mir-215, mmu-mir-217, mmu-mir-218-2, mmu-mir-22,
mmu-mir-221, mmu-mir-222, mmu-mir-223, mmu-mir-23a, mmu-mir-23b, mmu-mir-24-1, mmu-mir-24-2, mmu-mir-25, mmu-mir-26b, mmu-mir-27a, mmu-mir-27b, mmu-mir-291a, mmu-mir-291b, mmu-mir-293, mmu-mir-294, mmu-mir-295, mmu-mir-296, mmu-mir-298, mmu-mir-29a, mmu-mir-29b-1, mmu-mir-29b-2, mmu-mir-29c, mmu-mir-300, mmu-mir-301a, mmu-mir-302a,
mmu-mir-302b, mmu-mir-302c, mmu-mir-302d, mmu-mir-3059, mmu-mir-3061, mmu-mir-3066, mmu-mir-3068, mmu-mir-3078, mmu-mir-3083, mmu-mir-3085, mmu-mir-30a, mmu-mir-30b, mmu-mir-30d, mmu-mir-30e, mmu-mir-31, mmu-mir-3103, mmu-mir-32, mmu-mir-320, mmu-mir-322, mmu-mir-323, mmu-mir-324, mmu-mir-325, mmu-mir-326, mmu-mir-328, mmu-mir-329,
mmu-mir-33, mmu-mir-330, mmu-mir-331, mmu-mir-335, mmu-mir-337, mmu-mir-338, mmu-mir-339, mmu-mir-340, mmu-mir-341, mmu-mir-342, mmu-mir-344b, mmu-mir-344c, mmu-mir-345, mmu-mir-346, mmu-mir-3475, mmu-mir-34a, mmu-mir-34b, mmu-mir-34c, mmu-mir-350, mmu-mir-351, mmu-mir-361, mmu-mir-362, mmu-mir-369, mmu-mir-370, mmu-mir-375,
mmu-mir-376a, mmu-mir-376b, mmu-mir-376c, mmu-mir-377, mmu-mir-379, mmu-mir-380, mmu-mir-381, mmu-mir-382, mmu-mir-383, mmu-mir-384, mmu-mir-409, mmu-mir-410, mmu-mir-411, mmu-mir-412, mmu-mir-421, mmu-mir-423, mmu-mir-425, mmu-mir-431, mmu-mir-433, mmu-mir-434, mmu-mir-448, mmu-mir-449a, mmu-mir-455, mmu-mir-466a, mmu-mir-466d,
mmu-mir-467b, mmu-mir-467d, mmu-mir-485, mmu-mir-487b, mmu-mir-488, mmu-mir-493, mmu-mir-495, mmu-mir-500, mmu-mir-501, mmu-mir-503, mmu-mir-504, mmu-mir-505, mmu-mir-509, mmu-mir-532, mmu-mir-539, mmu-mir-540, mmu-mir-541, mmu-mir-542, mmu-mir-543, mmu-mir-544, mmu-mir-551b, mmu-mir-574, mmu-mir-582, mmu-mir-592, mmu-mir-598,
mmu-mir-652, mmu-mir-664, mmu-mir-665, mmu-mir-666, mmu-mir-667, mmu-mir-668, mmu-mir-669o, mmu-mir-671, mmu-mir-672, mmu-mir-674, mmu-mir-676, mmu-mir-677, mmu-mir-700, mmu-mir-708, mmu-mir-744, mmu-mir-758, mmu-mir-760, mmu-mir-770, mmu-mir-7a-1, mmu-mir-7a-2, mmu-mir-7b, mmu-mir-872, mmu-mir-874, mmu-mir-877, mmu-mir-879,
mmu-mir-92a-2, mmu-mir-92b, mmu-mir-93, mmu-mir-96, mmu-mir-98, mmu-mir-99a, mmu-mir-99b
